Organism: Danio rerio
Source: Alliance of Genome Resources disease annotations
Evidence codes: IEA electronic annotation

Associated genes (1):
- ddx59 (DEAD-box helicase 59): implicated via orthology, IEA based on DDX59 (Hsa)

Disease: orofaciodigital syndrome V
An orofaciodigital syndrome that is characterized by postaxial polydactyly and median cleft of the upper lip and has material basis in homozygous mutation in the DDX59 gene on chromosome 1q32.
Identifier: DOID:0060375
Synonyms: DDX59-RELATED CONDITION; OFD5; OFDS V; oral-facial-digital syndrome 5; oral-facial-digital syndrome, type V; orofaciodigital syndrome 5
Parent terms: is a autosomal recessive disease; is a orofaciodigital syndrome
